# BBS7

Organism: Homo sapiens
Source: miEAA, miRTarBase mature

microRNAs (3):
hsa-miR-192-5p, hsa-miR-215-5p, hsa-let-7b-5p
